Gene set: Coffin-Siris Syndrome
Species: Homo sapiens
Database: Harmonizome dataset DisGeNET Gene-Disease Associations
Description: A genetic disease that is characterized by underdevelopment of the tips of fingers or toes, underdevelopment or abscense of finger or toe nails and developmental disability. (Human Disease Ontology, DOID_1925)
Link: https://www.disgenet.org/browser/0/1/0/C0265338
Set type: disease
Association: gene-disease associations curated from genetic association studies
Measurement: genetic association by data aggregation from genome-wide association and other genetic association studies

Genes (54):
IL10 PREP SMARCAL1 SMARCA4 EDN1 TNF TGFB1 FAM3C BANF1 SDHD TNFSF10 DPF2 TGFB2 MMP9 FASLG ARID2 SORD SARDH PTPN22 SDHB IL5 SET CD14 IL25 SOX4
PRTN3 CPED1 WNT16 ATR MPO CCL26 ARID1A TNFRSF10C PGR SMARCB1 ARID1B ATM ITGB2 NIPBL MMP2 HLA-DRB4 SMARCA2 SDHC CMAS FAS SMARCA1 SMARCE1 SOX11 PHF6 SDS
SMARCC2 MYDGF IL17RB HLA-DRB1
